cytoplasm (part 3 of 3)
Rattus norvegicus, Gene Ontology annotations

The contents of a cell excluding the plasma membrane and nucleus, but including other subcellular structures.

Identifier: GO:0005737
Parent terms: is a cellular anatomical structure; part of intracellular anatomical structure
Child terms with annotated genes: cytoplasmic ubiquitin ligase complex (22); protein phosphatase type 1 complex (22); cytoplasmic exosome (RNase complex) (11); cytoplasmic cyclin-dependent protein kinase holoenzyme complex (2); phagophore assembly site (37); polkadots (2); mitochondrion (1695); vacuole (729); endoplasmic reticulum (1987); endoplasmic reticulum-Golgi intermediate compartment (113); Golgi apparatus (1392); cytosol (3789); eukaryotic translation initiation factor 2 complex (6); eukaryotic translation initiation factor 2B complex (5); eukaryotic translation initiation factor 3 complex (16); eukaryotic translation elongation factor 1 complex (4); nascent polypeptide-associated complex (5); cytoplasmic microtubule (131); neurofilament (14); cell cortex (345); acetolactate synthase complex (1); phosphorylase kinase complex (6); protein farnesyltransferase complex (2); Rab-protein geranylgeranyltransferase complex (4); phenylalanine-tRNA ligase complex (2); eukaryotic translation initiation factor 4F complex (6); sarcoplasm (100); glutamate-cysteine ligase complex (2); translation release factor complex (3); membrane coat (103); SNARE complex (47); SCAR complex (11); PAN complex (2); cytoplasmic vesicle (2191); N-terminal protein acetyltransferase complex (12); G-protein beta/gamma-subunit complex (2); mitochondrial cloud (1); Atg12-Atg5-Atg16 complex (6); proteasome storage granule (2); methylosome (16); pICln-Sm protein complex (10); SMN-Sm protein complex (23); Scrib-APC-beta-catenin complex (3); keratohyalin granule (4); cytoplasmic ribonucleoprotein granule (269); UFD1-NPL4 complex (2); microbody (169); glycogen granule (8); RAVE complex (3); contractile muscle fiber (265); multi-eIF complex (2); translation initiation ternary complex (1); tricarboxylic acid cycle heteromeric enzyme complex (14); electron transfer flavoprotein complex (2); perinuclear region of cytoplasm (847); signal recognition particle (10); Ski complex (3); germ plasm (26); yolk (1); phagophore (3)
Aspect: cellular component
Further genes annotated only to more specific terms: 4892
Evidence codes: EXP inferred from experiment; IBA biological aspect of ancestor; IDA direct assay; IEA electronic annotation; IMP mutant phenotype; ISO sequence orthology; ISS sequence or structural similarity; NAS non-traceable author statement; TAS traceable author statement

Genes annotated directly: located in, IEA; ISO, continued:
Zfp746, Gopc, Nlrc5, Actr1b, Wnk2, Wrnip1, Ago1, Dgkh, Depp1, Tub, Galk1, Pls1, Pigt, G6pd, Rragd, Smyd1, Itpa, Dennd3, Hsd17b11, Zmiz1, Cradd, Ppy, Sacs, Taf7, Zfp703,
Irx3, Qars1, Rcc1, Fbxo22, Faf1, Tenm4, Pink1, Ttc7a, Insc, Glb1, Pfkp, Tnk1, Ythdc2, Shroom4, Lrrc23, Ct55, Rgs17, Il1rapl1, Bex5l1, Atp1a2, Irf7, Plekhm3, Fbxl12, Kcnip3, Jak2,
Ddx42, Tyr, Eya2, Notch1, Irag2, Glrx, Mov10l1, Nek9, Ca8, Cenpf, Pfdn4, Tbc1d32, Calb1, Eppin, Gpi, Wapl, Pard6a, Dus2, Mbd2, Tut7, Klk8, Rfwd3, Rapgef1, Syk, Aggf1,
Hspb9, Atp6v1b1, Nasp, Ivl, Wdr20, Cpne1, Mmgt1, U2af1l4, Tlr9, Mad2l1, Fiz1, Rpl27al5, Dcaf1, Nsun6, Pask, Slc30a5, Cmtm3, C1ql1, Ube4b, Cd248, Eif4e2, Sesn3, Nek1, Sh3gl1, Snx1,
Neurl1, Grhpr, Snx6, Ncf4, Afap1l2, Ahrr, Plcd4, Cpne2, Usp45, Rusc1, Wdr41, Tmem79, Pmm2, C1d, Nosip, Ppp4r3a, Tmem50a, Setx, Pold3, Pdpk1, Ccdc120, Setd1b, Nxf7, Ptpn9, Cacna1c,
Stk38, Nrl, Eps8l2, Fbxo7, Aco1, Stx16, Ddn, Bnip2, Cpeb2, Nphp1, Afap1l1, Runx3, Slc17a3, Slc38a2, Lep, Bub1b, Ifi35, Hnf1a, Cnot2, Rgs20, Arnt, Nit1, Cfap221, Arl8b, Prkd2,
Cdr2, Ppih, Spata13, Tut4, Hapstr1, Zbtb49, Nrbf2l1, Reg4, Srbd1, Mtf1, Siva1, Hhex, Daxx, Klf4, Tspan33, Heyl, Fam20b, Ank2, Erap1, Rsph1, Cops7a, Serpinb5, Sack1e, Akap13, Tfeb,
Smap1, Ankrd13a, Sack1a, Cnot12, Tiam2, Grb7, Alkbh6, Pbx1, Ubqln2, Myo7a, Fkbp1b, Mbd3, Stradb, Dnai3, Tdrkh, Pml, Pnpt1, Qtrt1, Cep57, Myrf, Fbxo10, Toe1, Dnajc7, Nanos2, Dram2,
Mid2, Eif5, Mtmr10, Mab21l2, Tnip1, Lmln, Wnt16, Nubp1, Dct, Trim24, Hmbox1, Rbm46, Dync2i2, Hps4, Ahctf1, Rps9l1, Ncapg, Tirap, Urgcp, Samd5, Sohlh1, Nedd1, Taf8, Vash2, Rit2,
Ncbp2, Cacybp, Exosc3, Apex2, Dcdc2c, Sos1, Epm2aip1

Genes annotated directly: is active in, IBA (669):
Cyp2ac1, Fgd6, Napepld, Gpr12, Acadm, LOC120093063, Cyp2f4, Isoc1, Gnb3, Suco, Tyw2, Adad1, Cyp2c23, Prc1, ENSRNOG00000066938, Lix1l, S100a10, Cdkn3, Pramef17, Cyp2c22, Ccr5, Skor1, Cyp2b21, Cyp2c24, Dcun1d5,
Pramel34, Capn6, Pramel36l1, Senp6, Avl9, Fscn2, Anxa5, Pcf11, Lpar3, Brinp3, Ankib1, Egln2, Pramef8, Stmnd1, Nlrp4a, Kctd2, Msrb2, Cps1, Kif17, Dynlt2b, Fthl17cl1, Fbxo25, Kif1b, Nudcd2, Cyp2s1,
Akap3, Rcan3, Ppcs, Lgsn, Kif21b, Uxs1, Arhgap12, Dnm1, Pcyt2, ENSRNOG00000063241, Capn11, Btbd9, Ndrg3l1, Andpro, Cat, Psph, Capn9, Sh2d2a, Uck2, Naga, Cmpk2, Dnajb7, Pfdn1, Rps6kb2, Fthl17a,
Myg1, Dusp5, Itpka, LOC134481896, Myl10, Pramef8l2, Epg5, Polg2, Tpd52l3, Gnaz, Brinp2, Prps1l3, Pramef12, Tex26, Rcan2, Kif22, Pramef20, S1pr2, Chkb, Fgf12, Tuba3b, Serpinb6el1, Dstl1, Stk16, Hmbs,
Dennd11, Dzip1l, Arl5c, Prkag2, Smokl2, Dact2, S1pr1, Hdhd2, Ky, Myh6, Cyp2b1, Sae1, Grtp1, Ipmk, Dusp4, Cars2, Pramel53, Zfand2b, Pkib, Plk1, Marveld3, Trim40, Agbl2, Dock4, Fgd5,
Spopfm2l2, Acbd5l1, Fgf16, Pramex2, Klhl29, LOC102546674, Arl5a, Tube1, Efcab11, Klhl17, Pitpnm2, Tuba1a-ps1, S100vp, Kif1c, Myh7b, Ocm, Pum2, Casp12, Fthl17b, Lrguk, Serpinb9d, Fgf10, Ube2l6, Hnrnpm, Dmac2l,
Cfl2, Tbcel, Arhgef7, LOC134485753, Tdpoz2l1, Myl2, Ube2d4l1, Gnb5, Ccdc88b, Kbtbd7, Hsh2d, Cyp2j4, Gm17949, Arf3, Adarb1, Actbl2, Iqank1, Ddx17, LOC120093168, Csrp2, Rnf19b, Anxa8, Arhgef17, Myl7, Ppp1r1a,
Cyp2d5, Arf1, Pramel38l2, Ntmt2, Klhl11, Rnf150, S100a11l1, Tuba1b, Fgf14, Myl9, Fgf7, Acad11, Tuba1a, Dclk1, Kif2b, LOC120103107, Ccr3, Ppp4r1, Gnat2, Cyp2c7, Bmp2k, LOC134479831, Map4k3, Gstt2, Dcaf6,
Smokl9, Ccna1, Actg1l1, Tbc1d2b, Mc3r, Stmn4, Magi3, Pfdn5, Map4k1, Dcaf5, Aldh3a2, Myh11, Hsd3b2, Tubg2, Camk2b, Pald1, Entpd6, Mc4r, Atp5if1, Ndufa10, Arpc2, Zyx, Pitpnm3, Fez2, Pramel36,
Rnf146, Pgp, Uba2, Herc4, Chka, Mroh9, Ccng1, Wrn, Arl5b, Dynlt5, Eps15l1, Camk2a, Cyp2b15, LOC134485749, Ppp2r1b, Arl14, Arrdc5, Dynlt3, Gna15, Peg12, Anxa9, Sec14l3, Btg4, Npm3, Marcksl1,
Fign, Lims1, Ntmt1, Ddi1, Zcchc13, Thnsl1, Noxo1, S1pr5, LOC134481897, Hspa1l, Zng1a, S1pr4, Camkv, Arhgap40, Herc6, Mt4, Mpv17, Acbd4, LOC120099227, Cyp2u1, Fcho2, Cyp2b12, Phkg1, Acadl, Lix1,
Recql, Ccne1, Ccrl2, Vwa8, Kbtbd3, Fgf11, Ak4, Mk1, Pik3c3, Serpinb6e, Ulk2, ENSRNOG00000065765, Prpsap1, Slc25a16, Kif27, Tuba3a, Mob1al1, Klhl28, Nedd8, Pramel6, Frat2, Dctd, Prkag1, Pfn2, Prps1l1,
Isca1, Pramel, Cyb5r4, Aass, Myo7b, ENSRNOG00000068258, Arhgap28, Cyp2d3, Bsdc1, Snrpn, Opa1, Rpia, Rilpl1, Rnf149, Hspa13, Ccni, Mapk13, Fgf2, Klc4, Fcho1, Tk2, Arhgef6, Gsk3a, Myo15a, Fgf19,
Sult6b1, Cyp2j16, Pi4kb, Fgf4, Cyp2c6v1l1, Haspin, Ube2d2b, Trim39, Prpsap2, Pramef20l1, Cdk15, Apba3, Cyp2c7l1, Calml4, Hsd3b5, Btg1c, Cyp2j3, Hdc, S1pr3, Ppp1r16b, Rgccl1, LOC134478873, Ssh3, Fignl2, Kntc1,
Sardh, Arg2, Lipt1, Serpinb9b, Cdc14a, LOC134478918, Ubr3, Nlrp4b, Trmt9b, LOC100359550, Dph7, Mc1r, Gpr119, Rgs9, Map3k21, Ghdc, Cyp2b2, LOC134485234, Pdik1l, Btg2, Fgf9, Cnr1, RGD1560203, Fbxo3, Glmn,
ENSRNOG00000067941, Cast, Recql5, Lgals12, Alkbh1, Cirop, Agbl3, Fhod3, Myl12b, Ca13, Tubb2b, Akap11, LOC120098584, Pitpnb, Ak3, Gnb2, Stk10, Tesk2, Optn, AC117299.1, Klhl23, C1h15orf40, Ftmt, Phkg2, Camk2g,
Capn5, ENSRNOG00000070857, Dck, Ca5b, Myh15, Spata2L, Actg1, LOC102551431, Btg1b, Mc5r, Csrp1, Myl11, Akap4, Klhl30, Cst3, Styxl2, Klhl4, Cap2, Adarb2, Gamt, Myh4, Triml2, Pcp4, Ufc1, Capn15,
Etnk2, Aldh3b2, Grk6, Neu3, Tyw3, Cst5, Ldc1, Cyp2w1, Ptar1, Pramef25, Cyp2b3, Kif28, Pramef8l3, Pramel38, Apba2, Mob3a, Dclk2, Ppp2r1a, C3h15orf62, Srsf4, Sh2d7, Foxred1, Ube2d3, Nova2, Dusp23,
Akap12, Chac2, Gtpbp6, Acsbg3, Map3k9, Pim2, Tuba1c, Tbkbp1, Fgf17, Txnrd2, Cyp2a1, Mob3c, Marf1, Rassf3, Cyp2d2, Aga, Gnb4, Spem3, Trim72, Ccnf, Cpox, Rilpl2, Wdtc1, Entpd5, Synj1,
Ccin, Syap1, Myef2, Cyp2c11, Crkl, Lpar1, Sult2a6, Cyp2c6, Pcmt1, Cyp2c12, Kif1a, Gnao1, Prps2, Cdk18, Acbd5, Hsd3b1, Arf2, Rps6ka4, Dcun1d4, Dhps, Bag5, Sh2d6, Cyssl1, Irak2, Trim54,
AABR07025089.1, Pdcl2, Card10, Kifc1, Calml3, Myh3, Mroh6, Nmrk1, Dna2, Myo1g, S100a7l2, Ccr1l1, Arhgef25, LOC120101769, Cmya5, Ccne2, Hsd3b3, Mdh2, Ppp1r7, Gnaq, Anxa10, Patj, LOC134479633, Jmy, Tuba4a,
Cyp2g1, Slbpl, Taok2, Srsf12, Tex19.2, Araf, Mios, Klhl12, Hspa2, Themis3, Arl11, Chac1, Ndufa10l1, Cdk17, Dctn2, Prkag3, Cyss, Scaf8, Nppb, Mknk1, Bora, Pdxp, Pik3c2g, Ccnb3, Kifc2,
Pfdn6-ps1, Pkig, Fggy, Kbtbd8, LOC134485113, Ube2d2, Arrdc1, Rnf215, Pfdn6, Hspa14, Parvb, Cyp2t1, Clpb, Plaat5, LOC134485014, Cyp2a2, Pramel53l1, Ppp1r1c, Cyp2a3, Sult2b1, S100g, Gnal, Neu1, Kank3, Gnat1,
Trex2, Kif2c, Trim58, Myo19, Lrrc8a, LOC108352322, Capn12, Klhl38, ENSRNOG00000062879, Acot12, Klhl21, Ip6k2, Fth1l1, P22k15, Galt, Ccnjl, LOC103691092, Nrip3, Kif19, Ak2, Kif23, Fnta, Ankrd66, Smokl4, Ahnak2,
Uba3, Fthl17fl, Kif12, Rnf133, Exd2, Lrrc59, Fgf23, Kif6, Fgf5, Ubr2, Klhl3, Pp2d1, Gnb1, Nova1, Zfand1, Prps1, Neu2, Zfp683, Arel1, LOC120099305, LOC102552318, Inpp5b, Gpr6, Myl12a, Pramel7,
Gak, Hps5, Dmgdh, Cyp2ab1, Pkml1, Fubp1, Wdr7, Tsen2, LOC100909936, Tprg1l, Ca5a, Cyp2b14, Rspry1, Azin1, Rnf13, LOC120101770, Itpk1, 4933416E14Rikl, Map3k11, Capn13, Agbl1, Cyp2c13, Fgd4, Kbtbd12, Hunk,
Kif21a, Acmsd, Gatd1, Spopfm2l1, Fhod1, Rasl2-9, Agfg1, Tubb2a, Fgf20, Spopl, Rcbtb2, Cnr2, Smpd3, Cyp2e1, Cmtr1, Arrdc2, Srsf6, Pbld2, Gna14

Genes annotated directly: is active in, IBA | located in, ISO (159):
Acot7, Acss2, Actb, Agbl5, Aldh3b1, Aldh3b2-ps1, Aldh3b2l1, Aldh3b3l-ps1, Anxa2, Anxa3, Anxa4, Arf5, Arg1, Arhgap19, Arhgap29, Arhgef5, Arl6, Blm, Btg3, C4h3orf22, Ccdc184, Ccdc50, Ccdc78, Ccnb2, Ccr2,
Cd2ap, Cd74, Cdadc1, Cdc25a, Cdc27, Cdh2, Cdkn2b, Chat, Cnp, Csnk2b, Cst8, Cthrc1, Ctps1, Ctps2, Cyp2d1, Dapk2, Ddc, Ddx60, Def6, Dguok, Dnajb6, Dnajc21, Dnajc9, Dnm1l, Dnmt3l,
Dspp, Dst, Dstn, Dynlt4, Eef1g, Eif2ak3, Eppk1, Etl4, Fancd2os, Fbxo11, Fgd2, Fgf3, Fscn1, Gab1, Gad1, Gad2, Gadd45a, Gchfr, Ggnbp2, Glul, Gnas, Gpr3, Grk1, Gtpbp3, Herc2,
Hipk3, Ido1, Il11, Kank1, Kbtbd2, Khdc1b, Khk, Kif14, Kif5a, Kif5b, Klc1, Klc3, Klhl40, Lgmn, Lmntd1, LOC134483627, Map4k5, Mark4, Mmaa, Mpdz, Myh10, Myh7, Myo5a, Naca, Ndrg1,
Ndrg3, Nlrp10, Nlrp12, Nlrp14, Nlrp2, Nlrp9, Nucks1, Numb, Ocrl, Oscp1, Parg, Parva, Pbld1, Pdcl, Pfn1, Pkia, Pklr, Plk2, Ppp1r11, Ppp4r2, Pqbp1, Pramex1, Prm3, Pskh1, Pvalb,
Qdpr, Rcbtb1, Rnf115, Rps6ka3, Rtp3, Samd9, Sdcbp, Sertad1, Sfrp4, Sftpc, Shtn1, Ski, Skil, Skp1, Sncg, Srarp, Stk33, Svil, Timcc, Tnfaip8l3, Trim13, Tsacc, Tubb4a, Tubb4b, Tubb6,
Tubd1, Uba6, Ube2l3, Ugp2, Vav3, Vcl, Vps4a, Zar1l, Zc3h14

Genes annotated directly: is active in, IEA; ISO | located in, IEA (8):
- Dhx16 (DEAH-box helicase 16)
- Frk (fyn-related Src family tyrosine kinase)
- Josd2 (Josephin domain containing 2)
- Kpna4 (karyopherin subunit alpha 4)
- Map3k7 (mitogen activated protein kinase kinase kinase 7)
- Smad6 (SMAD family member 6)
- Smyd5 (SMYD family member 5)
- Strn4 (striatin 4)

Genes annotated directly: is active in, IBA | located in, ISS; IEA; ISO (237):
Aanat, Abhd14b, Abtb1, Adap2, Adat3, Aldh3a1, Ankrd54, Apobec1, Arl1, Arrdc3, Arvcf, Atcay, Atg4b, Azi2, Bap1, Bcar1, Bcdin3d, Bdh2, Birc5, Blmh, Brinp1, Bysl, Bzw2, Ca3, Capn3,
Casp6, Cavin3, Cavin4, Ccdc172, Ccnd1, Ccnd2, Ccnd3, Cdc123, Cdh1, Cdk16, Cdk7, Celf2, Cfap418, Cib1, Cib2, Clic1, Cnbp, Cpeb1, Cry1, Cry2, Cryaa, Cryab, Crym, Csnk1a1, Dcaf8,
Dcun1d3, Dhx30, Dhx36, Dnajc12, Drc9, Dsp, Dstyk, Dusp18, Dusp29, Dusp7, Dyrk3, Ehd3, Eif2ak1, Eif2ak4, Epm2a, Eri1, Fam89b, Fbp1, Fbxo6, Fbxo9, Fgf13, Fhit, Fignl1, Flacc1, Fth1,
Ftl1, Gab2, Gna11, Gna13, Gnai2, Gnai3, Grb2, Gsk3b, Gskip, Hdac10, Hint1, Hipk1, Hnrnpk, Hspa1a, Hspa1b, Hspa5, Hspb2, Hspb3, Hspb6, Hspb8, Huwe1, Ighmbp2, Ikbkg, Ilk, Impa1,
Impa2, Impact, Impdh2, Intu, Itpkb, Itsn1, Jmjd6, Jtb, Jup, Kank2, Katna1, Katnal1, Kctd5, Keap1, Kiaa1191, Kif18b, Klhl7, Lgals3, Limk1, Limk2, LOC100360087, Lrrc14, Lrrc8c, Lrrc8e, Macf1,
Maea, Mapk10, Mapk15, Mapk4, Mapk6, Mapk7, Mapk8ip2, Mapk8ip3, Mark2, Mark3, Mbnl2, Mefv, Metap2, Mettl23, Mink1, Mos, Mtm1, Mtmr12, Mtor, Mturn, Mx1, Myo1c, Nell1, Nif3l1, Nlk,
Nme1, Nme2, Nr0b1, Nr0b2, Nudt1, Nudt3, Oaz3, Osgep, Pabir1, Pacsin1, Park7, Pdcl3, Per3, Phyhip, Pim1, Pkm, Pkp2, Plaa, Plaat1, Plk3, Ppp1r12a, Ppp3ca, Ppp3cb, Ppp6c, Prdx5,
Prpf19, Ptp4a1, Pxk, Ran, Rassf2, Rbpms2, Rfpl4a, Rgn, Rgs7, Ripk3, Ripor1, Rita1, Rmdn3, Rnf130, Rnf135, Rsrc1, Rufy3, S100a1, S100a9, S100b, Sdcbp2, Serbp1, Sh2d4a, Shoc2, Sik1,
Skap1, Spata2, Srcin1, Stat5b, Stk24, Stmn2, Taok3, Tarbp2, Tdp2, Tdrd9, Tes, Tifa, Tnfaip8l2, Tollip, Trim11, Trim17, Trim35, Trim50, Trim55, Trim69, Trim9, Trio, Tubg1, Txndc9, Txnip,
Txnrd1, Uba1, Ube2d1, Ube4a, Ulk3, Usp2, Usp21, Vipas39, Wdr6, Ywhaz, Zbp1, Zcchc4

Genes annotated directly: is active in, IBA | located in, IEA; ISO (393):
Aamdc, Abhd14a, Acot11, Acsbg2, Actl7b, Actr5, Adad2, Adar, Adgrv1, Adss1, Afg2a, Afmid, Agap2, Ago3, Ago4, Ahsp, Aicda, Aifm2, Airim, Ak5, Ak9, Ankk1, Ankle1, Anxa11, Apbb2,
Apip, Arap1, Arf4, Arf6, Arhgap1, Arhgap18, Arhgap4, Arhgef11, Arhgef12, Arih2, Arl4c, Arl4d, Arrb1, Ate1, Atg4d, Bag1, Birc2, Birc7, Blnk, Boll, Brap, Btbd10, Bzw1, C13h1orf116, Cabyr,
Camk4, Cap1, Capn1, Cars1, Casp2, Cass4, Cavin2, Ccdc125, Ccdc88c, Ccna2, Ccnb1, Ccno, Cdc25b, Cdc42bpg, Cdc42ep1, Cdc42ep2, Cdc42ep4, Cdc7, Cdin1, Cdk14, Cdk2, Cdk6, Cdkn1b, Cdv3, Celf1,
Celf3, Cep192, Cerkl, Cfap65, Cfl1, Cflar, Ciapin1, Clic2, Clmn, Cluh, Cmah, Cmpk1, Cmtr2, Cops5, Cpeb3, Cpeb4, Crk, Crtc3, Csnk1g2, Dab2, Dact3, Dapk1, Dazl, Dclk3, Dcun1d1,
Ddit3, Dhx58, Disp3, Dnajb3, Dnd1, Dock3, Dock5, Dppa5, Dppa5al1, Dusp10, Dusp16, Dusp21, Dusp26, Dyrk2, Dzip3, Efcab9, Egln1, Eif5b, Elp4, Enc1, Endov, Eprs1, Fbxo38, Fbxo40, Fbxw11,
Fbxw7, Fez1, Fgd1, Fnip1, Frat1, Fscn3, Ftsj1, Gadd45b, Gadd45g, Gch1, Gle1, Gmppa, Gnat3, Gpcpd1, Grb14, Gstcd, Gsto1, Gys1, Hdac4, Hebp2, Hif1an, Hipk4, Homer1, Hook1, Hook2,
Hook3, Hps3, Ibtk, Ido2, Ift20, Igf2bp1, Igf2bp2, Igf2bp3, Impdh1, Ints3, Ip6k1, Ip6k3, Irak3, Iscu, Itch, Jmjd4, Jmjd7, Katnal2, Kctd17, Kctd20, Kif18a, Kif20b, Kif2a, Klhdc3, Klhl10,
Klhl31, Klhl41, Llgl1, Lnx1, LOC120098792, Lrrc8b, Magi1, Map3k10, Map3k13, Mapkapk2, Mapkapk3, Mapkapk5, Mapkbp1, Mcm3ap, Mdfic, Meioc, Melk, Mid1, Mlf1, Mlkl, Mmachc, Mmut, Mok, Mroh2b, Msmp,
Msto1, Mt3, Mtmr1, Mtmr11, Mtmr7, Mtpn, Mvp, Mylk2, Mylk3, Myo18a, Naa15, Naa80, Nccrp1, Ncf1, Nck2, Ndrg2, Ndrg4, Nfkbie, Nkd2, Nmd3, Nme3, Nppa, Nrbp2, Nrip2, Nsun2,
Nudc, Numbl, Odad4, Odam, Odc1, Ola1, Ooep, Pabpn1l, Padi6, Pafah1b1, Pafah1b2, Pafah1b3, Paip2, Parp14, Parp9, Pawr, Pcbp1, Per1, Perm1, Phlpp2, Phyhipl, Pi4ka, Pih1d1, Pithd1, Pitpnc1,
Pja1, Pjvk, Pkmyt1, Pkp1, Pkp3, Plaat3, Plcb2, Plcd1, Plekhh2, Pls3, Pnpla1, Ppl, Ppp1cb, Ppp1cc, Ppp1r12c, Ppp1r1b, Ppp4c, Prr11, Prxl2a, Ptp4a2, Ptp4a3, Ptpn1, Ptpn11, Ptpn13, Ptpn4,
Pttg1ip, Pum1, Pus10, Pxmp2, Ranbp10, Ranbp9, Rars1, Rcan1, Reps2, Rgs22, Rhobtb3, Rimkla, Rimklb, Ripk1, Ripk2, Ripk4, Rnf167, Rnf217, Rnps1, Ropn1, Ropn1l, Rprm, Rps6ka2, Rps6kb1, Rptor,
Rufy1, Rufy2, Rwdd1, S100a11, Sack1b, Sart3, Sash3, Sbf1, Sbf2, Scgb1a1, Sec14l1, Sephs1, Sergef, Sfn, Sh3pxd2b, Sik2, Skap2, Skor2, Slbp, Slk, Smyd4, Snrpb, Spag9, Spast, Spata24,
Spmip9, Srpk1, Srpk3, Srr, Ssh1, Stard9, Stat5a, Stat6, Stk25, Stk36, Stmn1, Stox1, Styx, Sult1c3, Tbc1d13, Tbcc, Tgm6, Themis, Themis2, Tnfaip8l1, Tnik, Tnks2, Tob1, Tp53i13, Tprg1,
Traf4, Trex1, Trim21, Trim27, Trim31, Trim34, Trim63, Trim67, Trim68, Trip6, Tsnax, Ttbk1, Ttc12, Tti1, Ttll12, Tubb1, Tubb3, Tubb5, Ubxn1, Ubxn6, Uchl1, Upf1, Vash1, Vrk1, Vrk3,
Vwce, Wee1, Whamm, Wnk3, Wnk4, Wwp1, Wwp2, Xpo1, Xpo7, Ythdf1, Ythdf2, Ywhah, Ywhaq, Zcchc3, Zmynd19, Zmynd8, Znrf4, Zpr1

Genes annotated directly: is active in, IEA; ISO (16):
- Cgas (cyclic GMP-AMP synthase)
- Fbxo28 (F-box protein 28)
- Gzma (granzyme A)
- Irs2 (insulin receptor substrate 2)
- Kcmf1 (potassium channel modulatory factor 1)
- Kcnj11 (potassium inwardly-rectifying channel, subfamily J, member 11)
- Klhdc1 (kelch domain containing 1)
- Lats1 (large tumor suppressor kinase 1)
- Tab1 (TGF-beta activated kinase 1/MAP3K7 binding protein 1)
- Tab2 (TGF-beta activated kinase 1/MAP3K7 binding protein 2)
- Trim45 (tripartite motif-containing 45)
- Trmt1 (tRNA methyltransferase 1)
- Uba7 (ubiquitin-like modifier activating enzyme 7)
- Ubl7 (ubiquitin-like 7)
- Ucma (upper zone of growth plate and cartilage matrix associated)
- Usp5 (ubiquitin specific peptidase 5)

Genes annotated directly: is active in, IBA | located in, IEA (191):
AABR07055527.1, Adss2, Afg1l, Ak6, Ak8, Akr7a2, Als2cl, Anxa6, Apba1, Aprt, Arhgap15, Arhgap27, Arhgef1, Arhgef10, Arhgef10l, Arhgef37, Arhgef38, Arl3, Arl4a, Arpp19, Azin2, Bspry, Ca1, Cad, Camk1,
Camk1g, Camkk1, Capn10, Capn8, Carhsp1, Cdc42bpb, Celf5, Csdc2, Csnk1d, Csnk1g1, Csnk1g3, Cth, Cyp2d4, Dnajb8, Dnpep, Dock2, Dpp3, Dusp8, Dusp9, Dynlrb2, Dynlt1, Ehd1, Ehd2, Ehd4, Eif1a,
ENSRNOG00000064782, ENSRNOG00000067513, ENSRNOG00000069013, ENSRNOG00000070918, Eps15, Fars2, Fbp2, Fbxl20, Fbxo17, Fbxo44, Fgf1, Ftl1l1, Ftl1l2, Ftl1l5, Ftl1l7, Gas7, Gdpgp1, Gle1l1, Gna12, Gnpda2, Grk4, Grk5, Gsto2, Gstt1, Gstt4,
Haao, Hace1, Hecw1, Hecw2, Herc3, Hint1l2, Hint2, Homer3, Irak1, Irak4, Isoc2b, Kalrn, Khsrp, Kif15, Kif3c, Kynu, Lcp2, Lhpp, LOC100359916, LOC100362384, LOC120099768, LOC120102993, LOC134480322, LOC134480324, LOC134484128,
LOC134485278, Mak, Mapk11, Mbnl3, Mib1, Mib2, Mknk2, Mpv17l2, Mroh1, Mroh5, Mroh7, Mroh8, Myo18b, Myo1f, Myo1h, Myo5c, Naa16, Nadsyn1, Nars1, Necab1, Npepl1, Nt5c3b, Nudt11, Nudt4, Otud7a,
Pak3, Pak5, Pcmtd2, Pde6d, Pfas, Pfn3, Pik3c2b, Pik3ca, Pik3cd, Pim3, Pnck, Ppp1r12b, Pramef27, Prkab1, Prune1, Ptp4a2l1, Ptpn2, Rabggta, Ranbp6, Rars2, Rimklbl1, Rita1l1, Rmdn1, Rmdn2, S100a8,
Samd9l, Samsn1, Sec14l2, Sec14l5, Sec23ip, Serpinb6b, Sgk1, Siah1, Sla, Smap2, Smpd5, Sncb, Sphkap, Stk35, Stk39, Stxbp5, Stxbp5l, Sult1c2a, Sult1c2al1, Sult1d1, Sult4a1, Sult5a1, Sult6b2, Taok1, Tbc1d2,
Tbce, Tescl, Tesl1, Tesl2, Tnpo2, Traf1, Trim30c, Trim43a, Triml1, Trmt5, Tsr3, Unc45a, Unc45b, Upf3a, Uprt, Zfand2a

Genes annotated directly: located in, ISS; IEA (66):
- Cfap36 (cilia and flagella associated protein 36)
- Nit2 (nitrilase family, member 2)
- Mtrr (5-methyltetrahydrofolate-homocysteine methyltransferase reductase)
- Cbr1l1 (carbonyl reductase 1 like 1)
- Psmc4 (proteasome 26S subunit, ATPase 4)
- Rps21 (ribosomal protein S21)
- Snx20 (sorting nexin 20)
- Bloc1s6 (biogenesis of lysosomal organelles complex 1 subunit 6)
- Gstm7 (glutathione S-transferase, mu 7)
- Cfap300 (cilia and flagella associated protein 300)
- Tent2 (terminal nucleotidyltransferase 2)
- Cnot6 (CCR4-NOT transcription complex, subunit 6)
- Gucy1b1 (guanylate cyclase 1 soluble subunit beta 1)
- Pdzrn3 (PDZ domain containing RING finger 3)
- Ralgds (ral guanine nucleotide dissociation stimulator)
- Iqsec3 (IQ motif and Sec7 domain ArfGEF 3)
- Aox2 (aldehyde oxidase 2)
- Hgh1 (HGH1 cochaperone)
- C3h11orf96 (similar to human chromosome 11 open reading frame 96)
- Cbr1 (carbonyl reductase 1)
- Abca17 (ATP-binding cassette, subfamily A (ABC1), member 17)
- Plekhb1 (pleckstrin homology domain containing B1)
- Usp48 (ubiquitin specific peptidase 48)
- Gprasp3 (G protein-coupled receptor associated sorting protein family member 3)
- Lrrc51 (leucine rich repeat containing 51)
- Gsr (glutathione-disulfide reductase)
- Csde1 (cold shock domain containing E1)
- Cbr1l2 (carbonyl reductase 1 like 2)
- Septin10 (septin 10)
- Pelo (pelota mRNA surveillance and ribosome rescue factor)
- Mtr (5-methyltetrahydrofolate-homocysteine methyltransferase)
- Faf2 (Fas associated factor family member 2)
- Tomt (transmembrane O-methyltransferase)
- Madd (MAP-kinase activating death domain)
- Abcb1b (ATP-binding cassette, sub-family B member 1B)
- Aox4 (aldehyde oxidase 4)
- Mthfd1 (methylenetetrahydrofolate dehydrogenase, cyclohydrolase and formyltetrahydrofolate synthetase 1)
- Tonsl (tonsoku-like, DNA repair protein)
- Nat8f3 (N-acetyltransferase 8 (GCN5-related) family member 3)
- Cdk11b (cyclin-dependent kinase 11B)
- Ptges3 (prostaglandin E synthase 3)
- Tspy1 (testis specific protein, Y-linked 1)
- Fuz (fuzzy planar cell polarity protein)
- Slfn9 (schlafen family member 9)
- Hpgd (15-hydroxyprostaglandin dehydrogenase)
- Hmgcs1 (3-hydroxy-3-methylglutaryl-CoA synthase 1)
- Rabepk (Rab9 effector protein with kelch motifs)
- Mthfd1-ps1 (methylenetetrahydrofolate dehydrogenase, cyclohydrolase and formyltetrahydrofolate synthetase 1, pseudogene 1)
- Rae1 (ribonucleic acid export 1)
- Trappc2b (trafficking protein particle complex 2B)
- Lima1 (LIM domain and actin binding 1)
- Zfp622 (zinc finger protein 622)
- Cryl1 (crystallin, lambda 1)
- Stip1 (stress-induced phosphoprotein 1)
- Rpl30l2 (ribosomal protein L30-like 2)
- Nupr1 (nuclear protein 1, transcriptional regulator)
- Ahcy (adenosylhomocysteinase)
- Ptgr2 (prostaglandin reductase 2)
- Thap4 (THAP domain containing 4)
- Pcyt1b (phosphate cytidylyltransferase 1B, choline)
- Aktip (AKT interacting protein)
- Socs2 (suppressor of cytokine signaling 2)
- Ddx59 (DEAD-box helicase 59)
- Haus1 (HAUS augmin-like complex, subunit 1)
- Rpl30 (ribosomal protein L30)
- Ppp2r5b (protein phosphatase 2, regulatory subunit B', beta)

Genes annotated directly: is active in, ISO | located in, ISS; IEA; ISO (27):
- Armc5 (armadillo repeat containing 5)
- Casp1 (caspase 1)
- Crebbp (CREB binding lysine acetyltransferase)
- Cul3 (cullin 3)
- Cyth2 (cytohesin 2)
- Fxr1 (FMR1 autosomal homolog 1)
- Hsph1 (heat shock protein family H (Hsp110) member 1)
- Inpp5d (inositol polyphosphate-5-phosphatase D)
- Jmjd8 (jumonji domain containing 8)
- Myd88 (MYD88, innate immune signal transduction adaptor)
- Neurl3 (neuralized E3 ubiquitin protein ligase 3)
- Nfkbia (NFKB inhibitor alpha)
- Ppp2ca (protein phosphatase 2 catalytic subunit alpha)
- Prkaca (protein kinase cAMP-activated catalytic subunit alpha)
- Psma3 (proteasome 20S subunit alpha 3)
- Psma5 (proteasome 20S subunit alpha 5)
- Psma6 (proteasome 20S subunit alpha 6)
- Psma7 (proteasome 20S subunit alpha 7)
- Psmb3 (proteasome 20S subunit beta 3)
- Psmb4 (proteasome 20S subunit beta 4)
- Psmb5 (proteasome 20S subunit beta 5)
- Psmb6 (proteasome 20S subunit beta 6)
- Psmb7 (proteasome 20S subunit beta 7)
- Rtcb (RNA 2',3'-cyclic phosphate and 5'-OH ligase)
- Sav1 (salvador family WW domain containing protein 1)
- Thra (thyroid hormone receptor alpha)
- Yars1 (tyrosyl-tRNA synthetase 1)

Genes annotated directly: is active in, ISO | located in, IEA; ISO (34):
Aim2, Becn1, Blvrb, Brat1, Cnot7, Ctnnd1, Dcaf12, Gcn1, Gli1, Ift27, Ikbke, Irf3, Klhdc10, Kpna2, Kpna2l1, Map3k8, Nf2, Nfatc1, Nfatc2, Nmi, Pan2, Pan3, Rig1, Setdb1, Smurf2,
Socs7, Stard4, Stk4, Trim14, Usp40, Usp9x, Wdr48, Wwc1, Xrcc4

Genes annotated directly: is active in, IBA; ISO | located in, IEA; ISO (17):
- Tbk1 (TANK-binding kinase 1)
- Mylk (myosin light chain kinase)
- Lztfl1 (leucine zipper transcription factor-like 1)
- Trim62 (tripartite motif-containing 62)
- Zranb1 (zinc finger RANBP2-type containing 1)
- Nck1 (NCK adaptor protein 1)
- Trim6 (tripartite motif containing 6)
- Sufu (SUFU negative regulator of hedgehog signaling)
- Stat4 (signal transducer and activator of transcription 4)
- Stat1 (signal transducer and activator of transcription 1)
- Smurf1 (SMAD specific E3 ubiquitin protein ligase 1)
- Dzip1 (DAZ interacting zinc finger protein 1)
- Map3k20 (mitogen-activated protein kinase kinase kinase 20)
- Trim32 (tripartite motif-containing 32)
- Traf3 (Tnf receptor-associated factor 3)
- Nlrp3 (NLR family, pyrin domain containing 3)
- Trim7 (tripartite motif-containing 7)

Genes annotated directly: is active in, IBA | located in, IEA; ISS; ISO (19):
- Adrm1 (ADRM1 26S proteasome ubiquitin receptor)
- Ak1 (adenylate kinase 1)
- Atg7 (autophagy related 7)
- Baalc (BAALC binder of MAP3K1 and KLF4)
- Cbs (cystathionine beta synthase)
- Crtc1 (CREB regulated transcription coactivator 1)
- Crtc2 (CREB regulated transcription coactivator 2)
- Dnaaf2 (dynein, axonemal, assembly factor 2)
- Dnmbp (dynamin binding protein)
- Dusp1 (dual specificity phosphatase 1)
- Gars1 (glycyl-tRNA synthetase 1)
- Hexim1 (HEXIM P-TEFb complex subunit 1)
- Ophn1 (oligophrenin 1)
- Padi1 (peptidyl arginine deiminase 1)
- Padi2 (peptidyl arginine deiminase 2)
- Padi3 (peptidyl arginine deiminase 3)
- Padi4 (peptidyl arginine deiminase 4)
- Snca (synuclein alpha)
- Tars1 (threonyl-tRNA synthetase 1)

Genes annotated directly: is active in, ISO (18):
Galnt3 Cul4a Hmga1 Slfn2 Casp4 Rc3h2 Abcc9 Nqo1 Nt5c2 Orc4 Slc1a1 Kctd10 Card6 Slmap Ang Npr2 Tank Etnk1

Genes annotated directly: is active in, IBA | located in, ISS; IEA (14):
- Map3k12 (mitogen activated protein kinase kinase kinase 12)
- Gpn2 (GPN-loop GTPase 2)
- Wars1 (tryptophanyl-tRNA synthetase 1)
- Ufm1 (ubiquitin-fold modifier 1)
- Haus8 (HAUS augmin-like complex, subunit 8)
- LOC120093086 (sulfotransferase 1C2-like)
- Sult1c2 (sulfotransferase family 1C member 2)
- Isyna1 (inositol-3-phosphate synthase 1)
- Apbb3 (amyloid beta precursor protein binding family B member 3)
- Tex19.1 (testis expressed 19.1)
- Clic5 (CLIC family member 5)
- Sult2a2 (sulfotransferase family 2A, dehydroepiandrosterone (DHEA)-preferring, member 2)
- Prrc1 (proline-rich coiled-coil 1)
- Henmt1 (HEN methyltransferase 1)

Genes annotated directly: is active in, IBA; ISO | located in, ISO (4):
- Mapkap1 (MAPK associated protein 1)
- Ulk1 (unc-51 like autophagy activating kinase 1)
- Mob1b (MOB kinase activator 1B)
- Caprin1 (cell cycle associated protein 1)

Genes annotated directly: is active in, ISO | located in, ISO (13):
- Kcnq1 (potassium voltage-gated channel subfamily Q member 1)
- Pbxip1 (PBX homeobox interacting protein 1)
- Trim8 (tripartite motif-containing 8)
- Sox4 (SRY-box transcription factor 4)
- Zbtb8os (zinc finger and BTB domain containing 8 opposite strand)
- Ddx3x (DEAD-box helicase 3, X-linked)
- Usp14 (ubiquitin specific peptidase 14)
- Wdr73 (WD repeat domain 73)
- Tifab (TIFA inhibitor)
- Usp18 (ubiquitin specific peptidase 18)
- Map4k4 (mitogen-activated protein kinase kinase kinase kinase 4)
- LOC102553861 (granzyme-like protein 1-like)
- Gzmb (granzyme B)

Genes annotated directly: is active in, IBA; IEA; ISO | located in, IEA; ISO (5):
Casp7, Ifih1, Ipo4, Pak4, Traf2

Genes annotated directly: is active in, ISS; ISO | located in, ISS; IEA (4):
- Fbxo31 (F-box protein 31)
- Tssc4 (tumor suppressing subtransferable candidate 4)
- Rnh1 (ribonuclease/angiogenin inhibitor 1)
- Rnf2 (ring finger protein 2)

Genes annotated directly: is active in, ISS; IBA; ISO | located in, ISS; IEA (4):
Ubr5, Yrdc, Dab1, Senp7

Genes annotated directly: located in, ISS; ISO (40):
- Ramp2 (receptor activity modifying protein 2)
- Bdnf (brain-derived neurotrophic factor)
- Egr2 (early growth response 2)
- Fam107a (family with sequence similarity 107, member A)
- Htr2b (5-hydroxytryptamine receptor 2B)
- Klhl22 (kelch-like family member 22)
- Gdf15 (growth differentiation factor 15)
- Aqp1 (aquaporin 1)
- Cxadr (CXADR cell adhesion molecule)
- Podxl (podocalyxin-like)
- Gsdmc (gasdermin C)
- Mcrip1 (MAPK regulated co-repressor interacting protein 1)
- Gpld1 (glycosylphosphatidylinositol specific phospholipase D1)
- Dyrk1a (dual specificity tyrosine phosphorylation regulated kinase 1A)
- Siral1 (SIR2 antiphage like 1)
- Eif2b3 (eukaryotic translation initiation factor 2B subunit gamma)
- Sgip1 (SH3GL interacting endocytic adaptor 1)
- Pick1 (protein interacting with PRKCA 1)
- Atp2b2 (ATPase plasma membrane Ca2+ transporting 2)
- Ccl3 (C-C motif chemokine ligand 3)
- Tdp1 (tyrosyl-DNA phosphodiesterase 1)
- Eif2b4 (eukaryotic translation initiation factor 2B subunit delta)
- Eif2b2 (eukaryotic translation initiation factor 2B subunit beta)
- Setsip (SET like protein)
- Ctdnep1 (CTD nuclear envelope phosphatase 1)
- Ccn4 (cellular communication network factor 4)
- Eif2b1 (eukaryotic translation initiation factor 2B subunit alpha)
- Tprkb (Tp53rk binding protein)
- Ufl1 (Ufm1-specific ligase 1)
- Reln (reelin)
- Actr2 (actin related protein 2)
- Cndp2 (carnosine dipeptidase 2)
- Mapre1 (microtubule-associated protein, RP/EB family, member 1)
- Cdyl (chromodomain Y-like)
- Gtpbp4 (GTP binding protein 4)
- Sirt1 (sirtuin 1)
- Cd34 (CD34 molecule)
- Tnk2 (tyrosine kinase, non-receptor, 2)
- Set (Set nuclear proto-oncogene)
- Simc1 (SUMO-interacting motifs containing 1)

Genes annotated directly: is active in, IEA; ISO | located in, ISO (5):
Dpp8, Eif4ebp2, Kat2b, Lats2, Usp38

Genes annotated directly: located in, ISO | part of, IEA (5):
Nphp4, Rgs4, Has2, Paf1, Fos

Genes annotated directly: is active in, IBA | located in, ISS; ISO (25):
Btg1, Calm1, Calm2, Calm3, Clic4, Cst11, Fkbp6, Gas2l2, Glyctk, Klhl2, Klhl20, Lgals8, Lrrc8d, Mtmr3, Myo1a, Npm1, Nsmf, Pik3c2a, Pitpna, Ptgs1, Rffl, Rnf34, Sh3bp4, Tpd52l2, Ywhag

Genes annotated directly: is active in, IBA; ISO | located in, ISS; IEA; ISO (20):
- Akt1 (AKT serine/threonine kinase 1)
- Apobec3 (apolipoprotein B mRNA editing enzyme catalytic subunit 3)
- Card9 (caspase recruitment domain family, member 9)
- Eif2ak2 (eukaryotic translation initiation factor 2-alpha kinase 2)
- Fbxo32 (F-box protein 32)
- Hspa8 (heat shock protein family A (Hsp70) member 8)
- Hspb1 (heat shock protein family B (small) member 1)
- Ikbkb (inhibitor of nuclear factor kappa B kinase subunit beta)
- Mapk9 (mitogen-activated protein kinase 9)
- Pak2 (p21 (RAC1) activated kinase 2)
- Ppp1ca (protein phosphatase 1 catalytic subunit alpha)
- Prkra (protein activator of interferon induced protein kinase EIF2AK2)
- Psmb1 (proteasome 20S subunit beta 1)
- Stk3 (serine/threonine kinase 3)
- Traf6 (TNF receptor associated factor 6)
- Trim23 (tripartite motif-containing 23)
- Trim26 (tripartite motif-containing 26)
- Ywhab (tyrosine 3-monooxygenase/tryptophan 5-monooxygenase activation protein, beta)
- Ywhae (tyrosine 3-monooxygenase/tryptophan 5-monooxygenase activation protein, epsilon)
- Zar1 (zygote arrest 1)

Genes annotated directly: is active in, IBA; ISO (5):
Vav1, Plec, Nlrp4, Mob1a, Tuba8

Genes annotated directly: located in, IEA; ISS; ISO (21):
Eif4e, Atg5, Bin1, Ppial4d, Kcnab1, Crmp1, Smn1, Ddit4, Htt, Ngly1, Appl2, Kpna1, Nfkb1, Miox, Nxf1, Taldo1, Bmal1, Clock, Sh2d1a, Cnksr3, Rpl37a

Genes annotated directly: is active in, ISO | located in, IEA (8):
- Blvra (biliverdin reductase A)
- Cfap70 (cilia and flagella associated protein 70)
- Eif4g3 (eukaryotic translation initiation factor 4 gamma, 3)
- Fbxo41 (F-box protein 41)
- Lck (LCK proto-oncogene, Src family tyrosine kinase)
- Rasa1 (RAS p21 protein activator 1)
- Rbx1 (ring-box 1)
- Vps54 (VPS54 subunit of GARP complex)

Genes annotated directly: is active in, IEA; ISO | located in, IEA; ISO (10):
- Trim25 (tripartite motif-containing 25)
- Btk (Bruton tyrosine kinase)
- Tnip2 (TNFAIP3 interacting protein 2)
- Ambra1 (autophagy and beclin 1 regulator 1)
- Trim65 (tripartite motif-containing 65)
- Rnf7 (ring finger protein 7)
- Usp25 (ubiquitin specific peptidase 25)
- Prdm1 (PR/SET domain 1)
- Zap70 (zeta chain of T cell receptor associated protein kinase 70)
- Traf7 (TNF receptor associated factor 7)

Genes annotated directly: is active in, IBA; ISO | located in, IEA (4):
- Kpnb1 (karyopherin subunit beta 1)
- Pik3cb (phosphatidylinositol-4,5-bisphosphate 3-kinase, catalytic subunit beta)
- Uchl3 (ubiquitin C-terminal hydrolase L3)
- Wwc3 (WWC family member 3)

Genes annotated directly: located in, IEA; ISS (4):
- Ddit4l (DNA-damage-inducible transcript 4-like)
- Dpyd (dihydropyrimidine dehydrogenase)
- Exoc5 (exocyst complex component 5)
- Kcnab3 (potassium voltage-gated channel subfamily A regulatory beta subunit 3)

Genes annotated directly: is active in, IEA; ISO | located in, ISS; IEA; ISO (4):
Psma1 Psma4 Psmb2 Tax1bp1

Shown not to apply (9):
- Mettl8 : is active in, ISO
- Pm20d2 (peptidase M20 domain containing 2): is active in, IBA
- Prm1 (protamine 1)
- Prm2 (protamine 2): located in, ISO
- Prxl2b : located in, ISO
- Rbfox3 : located in, ISO
- Sirt1 : located in, ISO
- Sparc : located in, ISO
- Tdp1 : located in, ISO

Complexes and other annotated entities (1):
- Vcp-Nsfl1c AAA ATPase complex: located in, NAS PMID:16601695
